glycogen catabolic process
Candida tropicalis MYA-3404, Gene Ontology annotations

The chemical reactions and pathways resulting in the breakdown of glycogen, a polydisperse, highly branched glucan composed of chains of D-glucose residues.

Identifier: GO:0005980
Synonyms: glycogen breakdown; glycogen catabolism; glycogen degradation; glycogenolysis
Parent terms: is a glycogen metabolic process; is a glucan catabolic process
Aspect: biological process
Evidence codes: IEA electronic annotation

Genes annotated directly (2):
- GPH1 (glycogen phosphorylase): acts upstream of or within, IEA
- GDB1 (bifunctional 4-alpha-glucanotransferase/amylo-alpha-1,6-glucosidase): acts upstream of or within, IEA
